nuclear fragmentation involved in apoptotic nuclear change
Macaca mulatta, Gene Ontology annotations

The breakdown of the nucleus into small membrane-bounded compartments, or blebs, each of which contain compacted DNA.

Identifier: GO:0030264
Synonyms: apoptotic nuclear fragmentation; nucleus fragmentation
Parent terms: is a nuclear membrane organization; part of apoptotic nuclear changes
Aspect: biological process
Evidence codes: ISS sequence or structural similarity

Genes annotated directly (1):
- GPER1 (G protein-coupled estrogen receptor 1): involved in, ISS
